# regulation of postsynapse organization

Organism: Gallus gallus
Source: Gene Ontology annotations
Aspect: biological process
Evidence codes: IBA biological aspect of ancestor; IEA electronic annotation

Any process that modulates the physical form of a postsynapse.

Genes annotated directly (1):
- ARHGAP22 (Rho GTPase activating protein 22): involved in, IBA; IEA

Genes annotated directly: involved in, IEA (16):
RPS6KA5, LRFN2, CDC42, VHL, NRP2, DACT1, DGKB, HSPA8, DVL1, DISC1, ADAM10, PSEN1, PAFAH1B1, EPHA7, VPS35, PLPPR4

Genes annotated directly: involved in, IBA (4):
ABHD17B, ABHD17C, TANC1, ABHD17A

Further genes annotated to more specific terms (37):
- ARHGAP33 (Rho GTPase activating protein 33)
- ARHGAP44 (Rho GTPase activating protein 44)
- CAPRIN2 (caprin family member 2)
- CASKIN1 (CASK interacting protein 1)
- CBLN1 (cerebellin 1 precursor)
- CDH2 (cadherin 2)
- CPEB3 (cytoplasmic polyadenylation element binding protein 3)
- CUX2 (cut like homeobox 2)
- CYFIP2 (cytoplasmic FMR1 interacting protein 2)
- DBN1 (drebrin 1)
- DCX (doublecortin)
- EPHA4 (EPH receptor A4)
- FAM107A (family with sequence similarity 107 member A)
- FYN (FYN proto-oncogene, Src family tyrosine kinase)
- GNA13 (G protein subunit alpha 13)
- GRID2 (glutamate ionotropic receptor delta type subunit 2)
- IL1RAP (interleukin 1 receptor accessory protein)
- LOC107049953 (semaphorin-4C-like)
- LRP4 (LDL receptor related protein 4)
- LRRK2 (leucine rich repeat kinase 2)
- LZTS1 (leucine zipper tumor suppressor 1)
- LZTS3 (leucine zipper tumor suppressor family member 3)
- MAP1B (microtubule associated protein 1B)
- NECTIN3 (nectin cell adhesion molecule 3)
- NEURL1 (neuralized E3 ubiquitin protein ligase 1)
- NGEF (neuronal guanine nucleotide exchange factor)
- PPFIA2 (PTPRF interacting protein alpha 2)
- PPP1R19B (protein phosphatase 1 regulatory subunit 19B)
- PRICKLE1 (prickle planar cell polarity protein 1)
- PTK2B (protein tyrosine kinase 2 beta)
- PTPRS (protein tyrosine phosphatase, receptor type S)
- RAC1 (ras-related C3 botulinum toxin substrate 1 (rho family, small GTP binding protein Rac1))
- RELN (reelin)
- S1PR2 (sphingosine-1-phosphate receptor 2)
- SIPA1L1 (signal induced proliferation associated 1 like 1)
- SRCIN1 (SRC kinase signaling inhibitor 1)
- UBE3B (ubiquitin protein ligase E3B)

Identifier: GO:0099175
Synonyms: regulation of postsynapse organisation; regulation of postsynapse structure
Parent terms: is a regulation of synapse organization
Regulates: regulates postsynapse organization
Child terms with annotated genes: regulation of dendritic spine morphogenesis (14); regulation of postsynapse assembly (17); regulation of dendritic spine maintenance (3); regulation of postsynaptic density organization (8)
